Organism: Canis lupus familiaris
Source: Gene Ontology annotations
Aspect: molecular function
Evidence codes: IEA electronic annotation

Genes annotated directly (1):
- PWP1 (PWP1 homolog, endonuclein): enables, IEA

GO term: histone H4K20me3 reader activity
A histone reader that recognizes a histone H4 trimethylated at lysine 20.
Identifier: GO:1990889
Parent terms: is a histone H4 reader activity
